Organism: Rattus norvegicus
Source: miEAA, GO Annotations indirect mature

microRNAs (1):
- rno-miR-133a-3p

microRNA set: cellular response to purine-containing compound (GO:0071415)
